Organism: Saccharomyces cerevisiae S288C
Source: Alliance of Genome Resources disease annotations
Evidence codes: IEA electronic annotation

Associated genes (1):
- MRE11 (MRX complex nuclease subunit): implicated via orthology, IEA based on MRE11 (Hsa), mre11 (Dme)

Disease: ataxia-telangiectasia-like disorder 1
An autosomal recessive cerebellar ataxia that is characterized clinically by progressive cerebellar degeneration resulting in ataxia and oculomotor apraxia and that has material basis in homozygous or compound heterozygous mutation in the MRE11A gene (MRE11) on chromosome 11q21.
Identifier: DOID:0081384
Synonyms: ATLD1; MRE11-RELATED CONDITION
Parent terms: is a Ataxia Telangiectasia Like Disorder
